Compounds and their targets, Probes & Drugs
Organism: Homo sapiens
Each line gives the genes, then the name.

HSP90AA1 (cellular pActivity 5.18); HSP90AB1 (cellular pActivity 5.18) -> NP-313
HSP90AA1 (cellular pActivity 5.4); HSP90AB1 (cellular pActivity 5.4) -> PD004396
HSP90AA1 (cellular pActivity 5.92); HSP90AB1 (cellular pActivity 5.92) -> SW 160728
HSP90AA1 (cellular pActivity 6.53) -> PROTAC Hsp90α degrader 1
HSP90AA1 (cellular pActivity 7.71); HSP90AB1 (cellular pActivity 7.71) -> ELESCLOMOL
HSP90AA1 (inhibitor) -> PD004395
HSP90AA1 (inhibitor) -> PD004532
HSP90AA1 (inhibitor) -> PD006671
HSP90AA1 (inhibitor; biochemical pActivity 6.49) -> PD005350
HSP90AA1 (inhibitor; biochemical pActivity 7.78); HSP90AB1 (inhibitor; biochemical pActivity 7.62; drug target); HSP90B1 (biochemical pActivity 7.52) -> ONALESPIB
HSP90AA1 (inhibitor; cellular pActivity 7.42); HSP90AB1 (inhibitor; cellular pActivity 7.55; drug target) -> SNX-5422
HSP90AA1 (inhibitor; covalent) -> PD194260
HSP90AA1 (inhibitor; covalent) -> PD194262
HSP90AA4P (biochemical pActivity 6.11) -> PD066372
HSP90AA4P (biochemical pActivity 6.85) -> GELDANAMYCIN
HSP90AB1 (biochemical pActivity 5.77; cellular pActivity 6.18); HSP90AA1 (biochemical pActivity 4.87; cellular pActivity 5.6); HSP82 (biochemical pActivity 4.52) -> PD007874
HSP90AB1 (biochemical pActivity 5.81) -> PD004531
HSP90AB1 (biochemical pActivity 6.05) -> PD004530
HSP90AB1 (biochemical pActivity 6.17); HSP90AA1 (biochemical pActivity 6.17) -> PD007594
HSP90AB1 (biochemical pActivity 6.22); HSP90AA1 (biochemical pActivity 6.22) -> PD129246
HSP90AB1 (biochemical pActivity 6.4) -> PD223036
HSP90AB1 (biochemical pActivity 6.55); HSP90AA1 (biochemical pActivity 6.55) -> G3130
HSP90AB1 (biochemical pActivity 6.59); HSP90AA1 (biochemical pActivity 6.59) -> PD005744
HSP90AB1 (biochemical pActivity 6.64) -> PD004529
HSP90AB1 (biochemical pActivity 7.09) -> PD084477
HSP90AB1 (biochemical pActivity 7.1) -> POCHONIN D
HSP90AB1 (biochemical pActivity 7.24) -> NVP-BEP800
HSP90AB1 (biochemical pActivity 7.38); HSP90AA1 (biochemical pActivity 7.68) -> PD005739
HSP90AB1 (biochemical pActivity 7.58); TRAP1 (biochemical pActivity 6.4) -> PD134552
HSP90AB1 (biochemical pActivity 7.62); HSP90AA1 (biochemical pActivity 8.1) -> AUY922
HSP90AB1 (biochemical pActivity 7.82); HSP90AA1 (cellular pActivity 7.82) -> PD134553
HSP90AB1 (biochemical pActivity 7.92) -> PD080718
HSP90AB1 (biochemical pActivity 8.05) -> PD083616
HSP90AB1 (biochemical pActivity 8.05); HSP90AA1 (cellular pActivity 8.05) -> PD134554
HSP90AB1 (biochemical pActivity 8.1); KCNH2 (biochemical pActivity 5.5; cellular pActivity 4.75) -> PD081903
HSP90AB1 (biochemical pActivity 8.3) -> PD082995
HSP90AB1 (biochemical pActivity 8.7); KCNH2 (biochemical pActivity 5.77) -> PD084746
HSP90AB1 (biochemical pActivity 9.0) -> PD083648
HSP90AB1 (cellular pActivity 4.82); GYRB (inhibitor) -> COUMERMYCIN A1
HSP90B1 (biochemical pActivity 4.93) -> PU-H54
